Organism: Homo sapiens
Source: miEAA, NPInter mature

microRNAs (3):
- hsa-miR-199a-5p
- hsa-miR-199b-5p
- hsa-miR-3129-5p

microRNA set: DNTTIP2
